GO0002230 positive regulation of defense response to virus by host
Mus musculus, miEAA, miRWalk GO mature

microRNAs (3):
mmu-miR-24-3p, mmu-miR-34b-5p, mmu-miR-124-3p
